Organism: Homo sapiens
Source: ChEA3 tissue library, liver
Content: genes co-expressed with the factor in samples of this tissue

Co-expressed genes (300):
OR2A4, SPECC1L-ADORA2A, SLC38A6, IDSP1, GAN, ZNF566, MISFA, KCNJ13, CH17-385C13.2, ERCC4, ANOS2P, CH17-270A2.2, ZNF267, CDIPTOSP, UBE2Q2P16, ANKRD36BP1, FER1L5, CREB1, ZNF718, METTL15, RP11-381O7.3, TPTE2P2, KRT18P34, GTF2IP7, KIF27,
RP3-449O17.1, NFATC3, SUZ12P1, AC002429.5, HAPSTR1, ZNF140, RP11-1223D19.2, GLUD1P2, THAP9, DCP1A, ZNF518A, SUGT1, ARMH4, SUGT1P3, RBBP4P2, ZNF546, ZSCAN5A, EMG1, CCDC192, RP11-458D21.5, PDPK2P, RP11-15H20.8, TIMM23B, RP11-195F19.5, PIGB,
VDAC1P8, CTD-2574D22.6, SYNJ2BP-COX16, PARGP1, ALG10, RP11-1277A3.2, PRIM2, RP11-252A24.2, ATP6AP1L, ALG14, CTD-2026D20.3, CSPG4P5, ZNF254, SEPTIN7P6, STX17, ZNF345, CTD-2207L17.1, CA5B, ERICH6, UBE2Q2P1, SMIM10L2B, ZKSCAN7, RP11-403F21.4, RP11-551L14.4, OBI1,
NKAPP1, RSRC1, SUGT1P1, PGA5, RP11-100G15.12, ANO5, SETMAR, STRIP1, RRN3P2, ZNF19, ROCK1, OAZ3, RP11-74M13.5, AC093642.5, ATCAY, RP11-295H24.3, ZRANB1, CC2D2B, UBXN8, RP11-453E17.3, ADAD2, RP11-96L14.7, CSNK1G1, AC004381.8, SCN3A,
SMAD1, ERCC8, SRP54-AS1, SMG1P6, RPL7P42, RP11-815J4.6, GJA9, KCNE2, TRGV2, MTERF1, SMURF2P1, SLC30A5, RP11-885B4.2, GNRHR, ARK2N, LA16C-306E5.2, YTHDF3, RP3-465N24.5, RP11-206L10.8, BMS1P4, MRPS31P5, IL9RP3, CTD-2104P17.1, REP15, RP11-335G20.7,
AC092798.2, PDXDC1, RPS10P16, CHRNB2, PPP1R2P1, BMS1P2, COL19A1, PTEN, RP11-497H16.7, CSPG4P11, UBE2Q2P2, RP11-382B18.5, C3orf38, CTB-20D2.1, RP11-211G3.2, PRPF18, CTC-250P20.2, RP11-340E6.1, OR2C3, H3-7, LRTM3, YWHAEP7, CCDC180, SLC39A12, ULK4P2,
ZNF969P, CASP8AP2, CEP164P1, RP11-23J9.7, SCG3, ZNF141, RP11-73B2.6, DNM1P51, RP11-50E11.2, LINC00674, TMEM260, PKD1L3, HINT3, PDE4DIPP4, FSD2, SCAMP1, HMGN2P35, MIPEPP3, RPL23AP53, ANKRD7, BP-2171C21.2, RP11-58E21.1, RP3-454G6.2, OR7E126P, ZNF778,
RP11-848P1.9, CCPG1, SLC71A3P, OR5AK2, ANTXRLP1, RP11-6B6.3, RP11-478C6.2, TSSK1B, PPP1R2, RP1-37E16.12, RP11-342A23.1, BMS1P21, CFAP99, SMIM8, ZNF550, EIF4ENIF1, CTD-2666L21.1, CALML3, DEFB109D, RNF2P1, ZNF322, FAM91A3P, PCBP2P1, RP11-23J9.6, ZNF705EP,
AC005779.2, USP3, MUC22, AC007228.8, CCDC179, RP11-403I13.4, ATE1OSP, ADRB3, AC092835.2, RP11-343C2.9, RP13-210D15.4, GLUD1P6, ST3GAL1P1, CTD-2547E10.6, XX-FW81066F1.2, RP11-605P22.1, MED28P7, NANOS1, PGBD4P3, RP11-834C11.7, RP11-98L12.2, RP11-643G16.4, HNRNPA1P62, LRRC63, RP11-211N8.3,
SPINK7, UCHL3, GHRL, AC007389.1, RP11-157L3.6, RP11-369J21.13, RP11-27I1.4, MRPL35P3, FAM91A1, AASDHPPT, RP11-212P7.1, NUS1P2, FAM25A, TEX12, ST13P5, LRRC37A15P, RP11-119J18.1, CLCP1, AC009120.3, UBE2L2, RP11-84A14.6, ADAM20P1, RP5-937E21.8, RP11-15B24.3, AP002884.2,
RP11-451G4.2, RP11-741G21.1, CH17-478G19.2, RP13-228J13.10, RP11-111F5.5, ZNF839P1, HCG22, RP11-505K9.4, RPL23AP34, PRSS51, TRGV1, RP11-74C1.2, RPL13P6, CTD-2285G11.1, CD99P1, API5P2, GPR79P, RP11-274B21.13, RP11-343C2.7, SMIM2, RPL23AP51, RP11-303G3.6, RP11-214K3.25, CLCA4, HSFY2,
PSMB3P2, TMED11P, RPL23AP52, ASB15, OR6M3P, YIPF4, INSL6, AC130709.1, ZDHHC4, SEC22B, ESRRAP2, ENPP7P4, ZNF705A, AC073135.8, CICP6, RPL23AP11, RP11-146B14.1, PSPC1P1, WASHC2FP, CTD-2313N18.7, DUSP19, PPP1R2P2, RP11-613H2.1, FADS2B, RP4-614O4.11

Transcription factor: ZNF564 (zinc finger protein 564)
